Organism: Mus musculus
Source: Gene Ontology annotations
Aspect: biological process
Evidence codes: IMP mutant phenotype

Genes annotated directly (1):
- Tnfsf18 (tumor necrosis factor (ligand) superfamily, member 18): involved in, IMP (occurs in lamina propria of mucosa of colon; occurs in mesenteric lymph node; happens during inflammatory response) PMID:24107315

Further genes annotated to more specific terms (11):
C1qbp, Calr, Ccl21a, Ccl21b, Ccr6, Ccr7, Gas6, Il12a, Slamf1, Slamf8, Spi1

GO term: regulation of dendritic cell chemotaxis
Any process that modulates the frequency, rate or extent of dendritic cell chemotaxis.
Identifier: GO:2000508
Parent terms: is a regulation of leukocyte chemotaxis; is a regulation of mononuclear cell migration
Regulates: regulates dendritic cell chemotaxis
Child terms with annotated genes: negative regulation of dendritic cell chemotaxis (1); positive regulation of dendritic cell chemotaxis (10); regulation of myeloid dendritic cell chemotaxis (3)
